# positive regulation of mitochondrial fission

Organism: Homo sapiens
Source: Gene Ontology annotations
Aspect: biological process
Evidence codes: IBA biological aspect of ancestor; IDA direct assay; IEA electronic annotation; IGI genetic interaction; IMP mutant phenotype; ISS sequence or structural similarity; TAS traceable author statement

Any process that increases the rate, frequency or extent of mitochondrial fission. Mitochondrial fission is the division of a mitochondrion within a cell to form two or more separate mitochondrial compartments.

Genes annotated directly (23):
- PRKN (parkin RBR E3 ubiquitin protein ligase): involved in, ISS
- MARCHF5 (membrane associated ring-CH-type finger 5): involved in, IMP PMID:20103533
- RALA (RAS like proto-oncogene A): involved in, IMP PMID:21822277
- RALBP1 (ralA binding protein 1): involved in, IMP PMID:21822277
- MCU (mitochondrial calcium uniporter): involved in, IMP PMID:28388446
- MFF (mitochondrial fission factor): involved in, IBA
- DDHD1 (DDHD domain containing 1): acts upstream of or within, IDA PMID:24599962
- PINK1 (PTEN induced kinase 1): involved in, IBA; IEA
- SPIRE1 (spire type actin nucleation factor 1): involved in, IMP PMID:26305500
- A0ABJ7H8I7: involved in, IEA
- IRGM (immunity related GTPase M): involved in, IDA PMID:21102437
- MUL1 (mitochondrial E3 ubiquitin protein ligase 1): involved in, IDA PMID:19407830; IBA
- MISO1 (mitochondrial inner membrane subdomain organizer 1): involved in, IMP PMID:41398051
- PGAM5 (PGAM family member 5, mitochondrial serine/threonine protein phosphatase): involved in, IBA
- MIEF2 (mitochondrial elongation factor 2): involved in, IDA PMID:23283981; IDA PMID:23530241; TAS PMID:23921378; IBA; 1 more
- MIEF1 (mitochondrial elongation factor 1): involved in, IDA PMID:23283981; IDA PMID:23530241; TAS PMID:23921378; IBA; 1 more
- KDR (kinase insert domain receptor): acts upstream of or within, IGI with DCN PMID:23798385
- VPS35 (VPS35 retromer complex component): involved in, IMP (occurs in cerebral cortex neuron; regulates mitochondrion organization) PMID:26618722
- FIS1 (fission, mitochondrial 1): involved in, IEA
- AURKA (aurora kinase A): involved in, IMP PMID:21822277
- DNM1L (dynamin 1L): involved in, IMP PMID:19279012; TAS PMID:20436456; IEA
- BNIP3 (BCL2 interacting protein 3): involved in, IDA PMID:20436456
- DCN (decorin): acts upstream of or within, IGI with KDR PMID:23798385

Identifier: GO:0090141
Synonyms: positive regulation of mitochondrial division
Parent terms: is a positive regulation of organelle organization; is a positive regulation of developmental process; is a regulation of mitochondrial fission
Regulates: positively regulates mitochondrial fission
